GO term: negative regulation of potassium ion export across plasma membrane
Species: Sus scrofa
Database: Gene Ontology annotations
Description: Any process that stops, prevents or reduces the frequency, rate or extent of potassium ion export across the plasma membrane.
Identifier: GO:1903765
Synonyms: down regulation of potassium ion export across plasma membrane; down-regulation of potassium ion export across plasma membrane; downregulation of potassium ion export across plasma membrane; inhibition of potassium ion export across plasma membrane
Parent terms: is a negative regulation of potassium ion transmembrane transport; is a regulation of potassium ion export across plasma membrane
Regulates: negatively regulates potassium ion export across plasma membrane
Aspect: biological process
Evidence codes: IEA electronic annotation

Genes annotated directly: involved in, IEA (4):
- KCNE5 (potassium voltage-gated channel subfamily E regulatory subunit 5)
- KCNH2 (potassium voltage-gated channel subfamily H member 2)
- NEDD4 (NEDD4 E3 ubiquitin protein ligase)
- NEDD4L (NEDD4 like E3 ubiquitin protein ligase)
